Organism: Homo sapiens
Source: CellMarker 2.0
Tissue: Lung
Condition: normal

Marker genes (17):
- ABCA10 (ATP binding cassette subfamily A member 10): experiment (PMID 34876692)
- ACTA2 (actin alpha 2, smooth muscle): experiment (PMID 34876692, 35078977)
- APOE (apolipoprotein E): experiment (PMID 33500718)
- COL1A1 (collagen type I alpha 1 chain): experiment (PMID 33500718)
- COL1A2 (collagen type I alpha 2 chain): experiment (PMID 35078977)
- COL3A1 (collagen type III alpha 1 chain): experiment (PMID 35078977)
- DCN (decorin): experiment (PMID 33500718)
- LIMCH1 (LIM and calponin homology domains 1): experiment (PMID 34876692)
- LUM (lumican): experiment (PMID 34876692)
- MYH11 (myosin heavy chain 11): experiment (PMID 34876692)
- PDGFRA (platelet derived growth factor receptor alpha): experiment (PMID 33500718, 34876692)
- PDGFRB (platelet derived growth factor receptor beta): experiment (PMID 34876692)
- POSTN (periostin): experiment (PMID 34876692)
- RGS5 (regulator of G protein signaling 5): experiment (PMID 34876692)
- TAGLN (transgelin): experiment (PMID 34876692)
- VWF (von Willebrand factor): experiment (PMID 34876692)
- WT1 (WT1 transcription factor): experiment (PMID 35078977)

Cell type: Stromal cell, Lung
Cell Ontology: CL:0000499
Papers: Clinical analysis and pluripotent stem cell-based model reveal possible impacts of ACE2 and lung progenitor cell on infants vulnerable to COVID-24. Theranostics 2021 (PMID 33500718) | A single-cell transcriptomic landscape of the lungs of patients with COVID-19. Nature cell biology 2021 (PMID 34876692) | Characterization of the COPD alveolar niche using single-cell RNA sequencing. Nature communications 2022 (PMID 35078977)
